Organism: Homo sapiens
Source: KEA3, BioGRID 2021 library
Content: binding partners from BioGRID

Interacting proteins (273):
LARP7, CDK7, TNFRSF10C, SSRP1, SRSF6, CHERP, DDX47, ALYREF, KRR1, ADPRH, ZRANB2, MAFB, TOP2A, SAFB, WWP2, FAM124A, CRHR1, API5, RBM27, WWOX, VANGL1, COPS5, MBNL3, RC3H1, U2AF2,
BMP4, ARHGAP12, YPEL2, NFX1, HNRNPC, CLIC5, AMMECR1L, TRIP4, SPANXN4, MAP3K14, NSRP1, GABARAP, DUSP6, MAGEB1, TP53, LUC7L2, ESR2, DROSHA, PHF7, MAPKAPK5, RPS14, NKAP, GRWD1, PABPC1, PELI1,
SRSF8, SON, SNRNP70, AHSA1, SF3A3, TJP2, PYM1, IFIT5, CHUK, AHCYL1, ZMYND11, NAT10, TFEB, TAF1B, CSAG1, NCK2, AURKC, ACIN1, MRPS11, ECT2, LRRC31, CIMAP1D, LINC00312, NEK4, LRRK2,
C1orf35, MAPT, ZC3H18, EIF3M, PEX19, PTPN6, PPM1G, SETD3, CAMK2D, JHY, USP39, UBD, ERBB2, WDR55, FLOT1, MAP2K3, PCBP1, KCNAB1, RC3H2, MAP1LC3A, PNN, YTHDC1, GRK5, NR2C2, HNRNPA1,
BCLAF1, RSRC2, APP, RNPS1, NTRK1, CIT, NOP2, NUCLEOLIN, CBX5, PRM1, LUC7L3, LAMC1, FLT1, IQGAP1, NUDT21, MRPL43, NOVA1, FGF8, SPATS2, ZBTB38, DDX5, ESR1, SART1, NXT2, ITFG1,
AURKA, EIF4A3, DHX8, FAM76B, MAOB, PPIA, CACNB1, NSG1, RSRP1, EPHA3, ILF3, STAU1, HDGF, MKI67, DGCR8, C11orf52, SRPK3, RPS6KB2, EPB41L4A, CUL3, GABARAPL1, DAW1, ASAH1, C9orf72, HNRNPH1,
HERC2, OR6B3, LCE3D, ZNF514, PPIL1, HIRIP3, LUC7L, SERPINB10, CEP135, IKBKG, APEX1, CDC42EP3, DYRK1A, OCEL1, SANBR, MAPK12, RPL37, C11orf87, YBX3, COX15, KPNA2, ZNF444, PFN1, SRSF12, CEP19,
ELAVL1, GSK3A, KIF14, RBM39, EWSR1, HBS1L, SIRT7, MAGOH, FGF12, BARD1, PRPF8, SRSF7, TGFB1, SNRPD3, SRSF1, SRPK2, CAND1, ECM1, MYC, CHD4, SREK1, TRIM65, KRAS, CHEK2, PRPF38A,
RSRC1, PELI2, NELFE, RBMS2, SLAIN2, THRAP3, PTK2, TRA2B, ARGLU1, SLC4A1AP, RBM23, TRIM25, NUPR1, CIAO1, FUS, MACROH2A1, HNRNPM, POLR2E, ESRRG, ARHGAP26, NSMCE4A, CDKL3, NOP16, MAP2K1, PDGFRA,
STK26, RBM8A, PDPK1, FKBP3, VDR, SEC23B, EFTUD2, CLK4, RECQL4, HMGN3, CHTOP, RIMS4, ARK2N, DNAJC8, PAXIP1, U2AF1, FHL1, MATR3, RAD18, CLK1, HSP90AA1, ASXL1, INO80B, NOL4L, LIMK1,
SFMBT1, PPIG, SRSF2, ARL6IP4, SUDS3, KCNN2, C16orf78, PIH1D1, MAPK14, KPTN, IFI16, LARP1, TARDBP, YAF2, SRRM2, SRSF3, PLEKHA4, ZRSR2, HECW2, KIF23, UBE2E2, PAK4, ALKBH3

Kinase: SRPK1 (SRSF protein kinase 1)
